GO term: protein-L-histidine N-tele-methyltransferase activity
Species: Canis lupus familiaris
Database: Gene Ontology annotations
Description: Catalysis of the reaction: L-histidyl-[protein] + S-adenosyl-L-methionine = N(tele)-methyl-L-histidyl-[protein] + S-adenosyl-L-homocysteine.
Identifier: GO:0018064
Synonyms: peptidyl-histidine N-methyltransferase activity
Parent terms: is a N-methyltransferase activity; is a protein methyltransferase activity; is a S-adenosylmethionine-dependent methyltransferase activity
Aspect: molecular function
Evidence codes: IBA biological aspect of ancestor; IEA electronic annotation; ISS sequence or structural similarity

Genes annotated directly (2):
- METTL18 (methyltransferase 18, RPL3 N3(tau)-histidine): enables, IEA; IBA
- SETD3 (SET domain containing 3, actin N3(tau)-histidine methyltransferase): enables, IEA; IBA; ISS
